tRNA (5-methylaminomethyl-2-thiouridylate)(34)-methyltransferase activity
Escherichia coli K-12, Gene Ontology annotations

Catalysis of the reaction: 5-aminomethyl-2-thiouridine34 in tRNA + S-adenosyl-L-methionine = 5-methylaminomethyl-2-thiouridine34 in tRNA + H+ + S-adenosyl-L-homocysteine. This enzyme specifically adds the terminal methyl group of 5-[(methylamino)methyl]-2-thiouridylate.

Identifier: GO:0004808
Synonyms: tRNA (5-methylaminomethyl-2-thiouridylate)-methyltransferase activity
Parent terms: is a S-adenosylmethionine-dependent methyltransferase activity; is a tRNA (uridine) methyltransferase activity
Aspect: molecular function
Evidence codes: IBA biological aspect of ancestor; IDA direct assay; IEA electronic annotation

Genes annotated directly (1):
- mnmC (fused tRNA 5-aminomethyl-2-thiouridylate methyltransferase and tRNA 5-aminomethyl-2-thiouridylate synthase): enables, IDA PMID:3298234; IEA; IBA
